Organism: Homo sapiens
Source: ChEA3 tissue library, endocrine glands
Content: genes co-expressed with the factor in samples of this tissue

Co-expressed genes (300):
MEMO1P1, TCHH, MAF, AC060834.2, NXPH3, MAGEE2, LLNLF-173C4.1, RP11-119F19.4, ZSCAN5C, TRIM53AP, EXOC5P1, LHFPL7, PRSS22, MICOS10-NBL1, CTD-2561J22.3, DBX1, TBC1D3P4, DPRXP5, DDX10P2, RP11-700P18.2, RP11-934B9.3, RP11-227D13.2, CTD-2381F24.1, AC005822.1, PTP4A2P2,
PHF5AP1, SCT, FAM120A2P, RP11-411G7.2, RTP3, FDPSP2, RPL34P21, PCDHA13, RAD51L3-RFFL, CYP39A1, RP11-212P7.1, RPL23A, RP11-65B7.2, THAP12P7, RP11-47G11.2, RP11-956A19.1, CCDC160, ALG3P1, RP11-529F4.1, RP11-349G13.1, CLECL1, HMGB3P9, KLRC4, AC005943.2, SUCLG2P2,
RP11-395P16.1, RP11-231C18.3, RNF148, PPP1R14D, RP11-155G14.5, RPS10P3, DMRT3, N4BP3, TMEM121, TUBBP2, ARHGEF37, HMGB1P37, CCDC190, PKD1L1, RP5-875O13.6, ABCB11, RP1-203P18.1, AC006026.1, PRDX3P4, POM121L6P, KB-1592A4.16, RP4-669L17.8, RAB11FIP5, GPR68, AC004967.7,
MSX2, RPS3P7, IRX3, RP1-315G1.1, KRTCAP3, RAB5CP1, TOM1L1, RAB6B, PDE4A, DND1, CHDH, PABPC1P1, CLIC6, GRIK5, FOXL2, SYK, AC007325.1, TSSK3, ANKRD61, KIF13B, BCL2L2, VMO1, RP11-709A23.2, GREM2, ESRRG,
FBLN1, ARHGAP35, PRKCG, IPMK, ACER1, RP11-402P6.12, PRPH2, SYCP2L, RAB43P1, MBP, MSL2, RP11-397E7.4, BSPRY, LGI2, MAP7, PDGFRL, PAX1, PVALB, TM2D1, GCM2, CBFA2T3, MAFB, PTPN23, CISD1, NOP56,
MCC, CRIM1, TTC22, FRS3, SEPTIN5, NMNAT3, RCAN1, MYO5A, GATA3, TNFSF10, KLF17P2, CHGA, RP11-568G11.4, RAB19, LRRC61, RP11-1223D19.5, PACS1, RAB17, PTN, PPP1R16B, AL513122.1, CXCL16, TEAD2, EPB41L3, AC006994.3,
RP11-371A22.1, AC027612.4, CADM4, SPTB, KANSL1L, RNF217, ZNF664, NCKIPSD, ETS2, RBMX, FILIP1L, RAPGEF5, KCNJ13, FAM171A1, YPEL2, MEGF8, NLRP5, DSG2, PPM1J, FRAT1, ABCA3, LYNX1, RP11-367E12.4, CEP170P1, HSPB8,
DMRT2, DIRAS1, CASR, IPO8, EPN3, LRP10, RPL13, RP11-290H9.2, AC009065.1, GMIP, ZC3H7B, POU2AF3, POU2F3, KIF1C, PGCKA1, MORN5, PCDHAC2, PRSS36, SLC7A8, RAB15, RNF213, KLHDC7B, GAD1, FBXO2, RCBTB1,
COBL, SIX1, HSFY1, IMPDH1P10, SOCS2, OR2A4, ZNF177, CYP2D6, CASZ1, GLTPD2, CHRNA4, TM4SF5, PRLR, PCDHB19P, SLC36A1, DOC2B, ZBTB41, MICALL1, CGN, CRACD, NUAK1, ZBED10P, RGP1, RALB, EMILIN2,
SIGLEC5, ASIC3, DENR, ATP1B1, CLEC2L, SLC4A2, FOXJ2, ARF3, EZR, PCDHAC1, PLA2G3, RPS6KA2, SLAIN1, KCNJ12, GPRIN2, ITGAV, MIR1199, HNRNPA1P12, DSC2, HCG4P3, SLC7A7, DHRS7, PLCL1, IL4R, EEIG1,
RPSAP76, MGAT4A, PTGES, KCNJ16, DNAJC14, RLN1, SYS1-DBNDD2, NDRG1, CD59, BICDL2, TMEM61, DENND1C, DCTN1, LMTK3, HMGXB3, ALDH3B2, TNFRSF18, ACVR1B, GDPD4, RP11-119F7.3, SMKR1, RP1-128M12.3, GPRASP3P1, RTN1, FLRT3,
FAM107B, CTD-2192J16.20, ADAM23, BX842568.1, EFNB3, ABLIM3, TBC1D1, AC022182.2, TC2N, TINF2, SCAMP5, DOP1B, OVOL2, PNPLA6, SH3D19, CEP72, C2orf15, TNIP1, LOC102723475, EMX1, SCMH1, ZNF853, SLC38A6, CFAP95, RP11-1275J23.3

Transcription factor: TBX1 (T-box transcription factor 1)
